eukaryotic translation initiation factor 2 complex
Candidozyma auris, Gene Ontology annotations

Complex of three heterogeneous polypeptide chains, that form a ternary complex with initiator methionyl-tRNA and GTP. This ternary complex binds to free 40S subunit, which subsequently binds the 5' end of mRNA.

Identifier: GO:0005850
Synonyms: eIF-2; eIF2
Parent terms: is a protein-containing complex; part of cytoplasm
Aspect: cellular component
Evidence codes: IEA electronic annotation

Genes annotated directly (1):
- CJI97_002637: part of, IEA
